Disease: primary ciliary dyskinesia 27
Species: Rattus norvegicus
Database: Rat Genome Database disease ontology annotations
Description: A primary ciliary dyskinesia that is characterized by autosomal recessive inheritance with neonatal respiratory distress, recurrent upper and lower airway disease, and bronchiectasis and has material basis in homozygous mutation in the CCDC65 gene on chromosome 12q13.
Identifier: DOID:0110611
Synonyms: CILD27; primary ciliary dyskinesia 27 without situs inversus
Parent terms: is a primary ciliary dyskinesia
Evidence codes: ISO sequence orthology

Genes annotated directly (1):
- Drc2 (dynein regulatory complex subunit 2): ISO from OMIM; ISO from ClinVar PMID:16199547
